Compound: perphenazine
Species: Homo sapiens
Database: DSigDB
Evidence: approved drug, PubChem bioassay activity

Targets (30):
- KCNH2 (potassium voltage-gated channel subfamily H member 2): Potency 3.9811 uM; IC50 4.216 uM
- MTOR (mechanistic target of rapamycin kinase): Potency 7.3621 uM
- ATXN2 (ataxin 2): Potency 14.1254 uM
- THPO (thrombopoietin): Potency 15.8489 uM
- RAD52 (RAD52 DNA repair protein): AC50_uM 13.94 uM
- HTR7 (5-hydroxytryptamine receptor 7): Ki 0.023 uM
- CHRM1 (cholinergic receptor muscarinic 1)
- PREPL (prolyl endopeptidase like)
- DRD2 (dopamine receptor D2): IC50 0.0003 uM
- DRD1 (dopamine receptor D1): Potency 0.7943 uM
- HTR2C (5-hydroxytryptamine receptor 2C)
- ABCB1 (ATP binding cassette subfamily B member 1)
- CYP2D6 (cytochrome P450 family 2 subfamily D member 6 (gene/pseudogene)): Potency 0.0316 uM; Potency 0.1995 uM
- CHRM5 (cholinergic receptor muscarinic 5)
- MPHOSPH8 (M-phase phosphoprotein 8): Potency 28.1838 uM
- GMNN (geminin DNA replication inhibitor): Potency 20.5962 uM
- UBE2N (ubiquitin conjugating enzyme E2 N): IC50 13.424 uM; IC50 16.156 uM
- MLLT3 (MLLT3 super elongation complex subunit): AC50_uM 12.41 uM
- HTR2A (5-hydroxytryptamine receptor 2A)
- AOX1 (aldehyde oxidase 1): IC50 0.033 uM
- GFER (growth factor, augmenter of liver regeneration)
- HTR6 (5-hydroxytryptamine receptor 6)
- CYP1A2 (cytochrome P450 family 1 subfamily A member 2)
- PLA2G7 (phospholipase A2 group VII)
- MAP4K2 (mitogen-activated protein kinase kinase kinase kinase 2)
- CHRM4 (cholinergic receptor muscarinic 4)
- TDP1 (tyrosyl-DNA phosphodiesterase 1): Potency 5.8048 uM; Potency 20.5962 uM; Potency 23.1093 uM; Potency 29.0929 uM
- APAF1 (apoptotic peptidase activating factor 1)
- CBX1 (chromobox 1): Potency 31.6228 uM
- TP53 (tumor protein p53): Potency 10.0 uM; Potency 15.8489 uM
